Transcription factor: SP100 (SP100 nuclear body protein)
Species: Homo sapiens
Database: ChEA3 tissue library, lung
Content: genes co-expressed with the factor in samples of this tissue

Co-expressed genes (300):
ARHGAP15, ANKRD44, SLFN12L, IKZF3, CLEC2D, DOCK8, GVINP1, ARAP2, TRIM22, PTPRC, KLRD1, PDE3B, ELMO1, PARP8, RCSD1, SP140, NLRC3, PPM1K, IKZF1, SCML4, PPP2R2B, TRAF3IP3, NLRC5, CD84, RESF1,
LYST, APBB1IP, ANKRD12, STK17B, PTPN22, CARINH, SP110, DOCK2, SLA, TRIM38, IL16, ACAP1, CBLB, SPN, INPP5D, ITGA4, PSTPIP1, ARHGAP25, EVI2B, CD37, CELF2, BTN3A2, ITK, HCLS1, PYHIN1,
GIMAP4, JAK3, ITGAL, LDLRAD4, GAB3, ARHGEF6, CD96, KLRK1, SIDT1, MAP4K1, N4BP2L2, PTPN7, RNF125, DENND2D, ATF7IP, KMT2E, CD2, LY9, CYTH4, RASAL3, ZNF831, APOBEC3G, MGAT4A, ARHGAP30, CD3G,
SNX20, NCKAP1L, STK4, EVI2A, THEMIS, LCK, RAC2, STAT4, AC013264.1, LCP1, SELPLG, APOL6, TBC1D10C, CASP8, GBP4, TMEM229B, CNTRL, SASH3, GIMAP7, SAMD3, IFI16, GPR171, CD3E, SKAP1, IL10RA,
LY75, ABCD2, CORO1A, CRLF3, TRAF5, NFATC2, RP11-693N9.2, MCOLN2, MDM4, KIAA0825, EMB, SH2D1A, CAMK4, AOAH, TRBC2, ARHGAP9, GIT2, DOCK10, PIK3CG, BTN3A1, GPR155, LEPROTL1, SPATA13, PAG1, TRAC,
GPR174, ZAP70, SEPTIN1, GBP5, HYCC2, GIMAP1, PRKCH, CD53, BCL11B, KLRC4-KLRK1, PARVG, RP11-75L1.2, IFITM1, TAPBP, SLAMF7, DENND1B, CD8A, ARHGEF3, SAMD9L, RP11-16E23.4, MYO1G, SYNRG, ARPC2, CYLD, LNPEP,
PIK3IP1, TRAT1, CD8B, PPP2R5C, HERPUD2, LSP1, DEF6, RP11-705C15.2, RGS1, ABI3, PTPN4, FOXP1, PTPRCAP, XAF1, GIMAP5, ITSN2, CXCR6, SP140L, FCRL3, OAS2, RHOH, LCP2, CCR5, AKNA, CCDC69,
DDHD1, SCAPER, RORA, PHF11, TOMM20P2, FCMR, PLXDC1, CENPC, LAX1, CEP85L, IPCEF1, DGLUCY, TNFRSF9, USP4, UBASH3A, LAPTM5, CFLAR, SIT1, CD69, USP15, CHST12, ZNF708, RASA2, TIGIT, DOCK11,
STK10, TRANK1, FGD3, THUMPD1, BTN3A3, ITM2A, RAPGEF6, RBL2, CCL4, CA5B, PRDM1, ITGB2, GZMH, TMC8, ADGRG5, GIMAP2, APOBEC3D, CD52, ARRDC5, PTPN6, INPP4B, CYFIP2, HLA-DQA1, PVRIG, CARD8,
KLRC4, XRN1, CD3D, C16orf54, CD48, FYB1, LINS1, ARHGAP45, TRBC1, PTK2B, DENND1C, RINL, PARP9, PATL2, RASGEF1B, IL21R, TNFSF8, GNG2, TXNIP, TNRC6B, TAGAP, GZMA, ENTPD1, PARP15, ATXN7,
CYP20A1, PDCD1, ZNF441, PRKCQ, TESPA1, ARHGDIB, TANK, SHPRH, HIVEP3, ZNF430, APOBEC3H, FASLG, CNOT6L, TRGC2, LPAR6, PHC3, JAML, S100PBP, SYTL2, P2RY10, CD200R1, RASGRP1, CXCR3, REL, KLHL28,
NKG7, GPRIN3, ITGB7, CRTAM, PTPN2, HCST, MYO1F, SARAF, ITGAE, MORC3, CASP1, ZNF80, TAP1, APOBEC3C, CLK3, MBP, HELB, CD27, JAKMIP1, RAB27A, ZNF506, MR1, CXCR4, AAK1, IRF1
